Compound: sodium aurothiomalate
Species: Homo sapiens
Database: DrugCentral

Targets (5):
- ADORA3 (adenosine A3 receptor): pKi 6.074; gpcr
- CTSL (cathepsin L): pIC50 4.05; enzyme
- EGFR (epidermal growth factor receptor): pIC50 5.624; kinase
- FYN (FYN proto-oncogene, Src family tyrosine kinase): pIC50 6.091; kinase
- TXNRD1 (thioredoxin reductase 1): enzyme
